Organism: Rattus norvegicus
Source: Gene Ontology annotations
Aspect: biological process
Evidence codes: IBA biological aspect of ancestor; IEA electronic annotation; ISO sequence orthology; ISS sequence or structural similarity

Genes annotated directly (4):
- Rab11a (RAB11a, member RAS oncogene family): involved in, ISS; IEA; ISO
- Cep72 (centrosomal protein 72): involved in, IBA; IEA; ISO
- Rab11fip3 (RAB11 family interacting protein 3): involved in, ISO
- Nme4 (NME/NM23 nucleoside diphosphate kinase 4): involved in, ISO

Further genes annotated to more specific terms (10):
Apc, Bicd1, Cep250, Gsk3b, Mark4, Nin, Nsfl1c, Nup62, Pard6a, Ubxn2b

GO term: regulation of protein localization to centrosome
Any process that modulates the frequency, rate or extent of protein localization to centrosome.
Identifier: GO:1904779
Synonyms: regulation of protein localisation to centrosome
Parent terms: is a regulation of protein localization
Regulates: regulates protein localization to centrosome
Child terms with annotated genes: negative regulation of protein localization to centrosome (4); positive regulation of protein localization to centrosome (7)
